Organism: Homo sapiens
Source: Enrichr library Rummagene signatures
Set type: gene sets mined from supplementary tables of open-access papers
Resource: https://rummagene.com/

Labelled up (480):
A4GALT, AARS1, ABCC5, ABHD11, ABHD17C, ACD, ACHE, ACSL3, ACSS2, ACTG1, ADAMTS15, ADCY4, ADGRF1, ADRA1D, AGPAT2, AHRR, AKAP17A, AKAP17BP, AKAP8L, AMN, AMY1A, AMY1B, AMY1C, AMY2A, AMY2B,
ANKHD1, ANKHD1-EIF4EBP3, ANKRD10, ANKRD37, ANKRD50, ANKRD9, ANO9, AP1AR, AP4M1, ARHGAP27, ARID3B, ARID5A, ARL8A, ARMCX3, ARPC4, ARRDC1, ATAT1, ATF6B, ATG16L2, ATG9B, ATP10B, ATP5F1D, ATP6V1C2, BABAM1, BCKDK,
BCL2L1, BCOR, BDKRB1, BHLHE41, C1QL1, C3, CA12, CA9, CABLES2, CACNB1, CACNB3, CAMK2N1, CARD19, CATSPERB, CBFB, CCDC146, CCDC33, CCDC85B, CCDC88B, CCDC9, CCNL1, CCNL2, CDH24, CDK2AP2, CDKN2D,
CDX1, CDX2, CDYL2, CEACAM1, CEACAM5, CEACAM6, CEACAM7, CELF2, CENPT, CEP131, CEP72, CERS5, CFAP91, CGAS, CGN, CHML, CLASRP, CLCF1, CLDN6, CLIP4, CMTM3, CNKSR1, CNN2, CNOT8, CNOT9,
COL16A1, COL1A1, COL7A1, COL9A2, COPE, CORO1A, COX6B2, CPNE7, CRACR2B, CRIM1, CRTC2, CSTB, CXCR4, CYP1B1, CYTH2, DDAH2, DDX47, DENND3, DEPP1, DHCR7, DLGAP4, DLK2, DNAJC4, DNM1, DPYSL2,
DVL3, E2F3, E4F1, EBP, EFCAB14, EFEMP2, EGFL7, EIF4G3, ELAVL1, ELOVL1, ENTPD8, EPOR, EPS8L3, ERLN, EZH2, FA2H, FADS1, FADS3, FAM241A, FAM89B, FBLIM1, FBXL12, FGD2, FHL2, FKBP1B,
FLOT1, FNBP4, FOXA2, FSCN1, FTSJ1, FUT1, GABBR1, GADD45G, GATA4, GATA6, GATAD2B, GBP1, GBP2, GBP3, GCGR, GCKR, GFPT1, GFPT2, GGT7, GIPR, GNA15, GNAZ, GNB2, GOLM2, GPCPD1,
GPRC5C, GRHL1, GTF3C5, GTPBP2, H2BC18, HAPLN3, HAUS5, HCFC1R1, HCN3, HES5, HIVEP1, HNRNPA3, HNRNPD, HS2ST1, HSD17B7, IER3IP1, IER5L, IGFBP3, IL12RB1, IL1RN, IL22RA1, IL36G, INAFM1, ING1, INPP1,
IRF9, ISG20, ISY1, ISY1-RAB43, ISYNA1, IZUMO4, JAZF1, JUP, KCNN4, KDM6B, KISS1, KLF4, KLF6, KMT5C, KRAS, KRT10, L3MBTL3, LENG8, LGALS9, LGALS9B, LGALS9C, LMBR1, LMNA, LMNTD2, LOXL4,
LPAR6, LPCAT4, LPIN1, LRIG2, LSM8, LUC7L, LYPD5, MAN1A1, MAP1B, MAP1LC3A, MAPK6, MATR3, MBD6, MED11, MED15, MEF2A, MEF2C, METRNL, MFGE8, MICA, MICB, MIDN, MLPH, MNT, MRPL23,
MST1, MST1L, MT-CO1, MT-ND1, MT-ND2, MT-ND5, MT3, MTMR11, MUC17, MUC20, MUC4, MVD, MX1, MX2, MXD3, MYADM, MYL6B, MYO15B, MYO1B, NAT14, NAV1, NDRG4, NELFA, NFATC4, NFIL3,
NHERF2, NKIRAS2, NLGN2, NMB, NOTCH3, NOXA1, NPAS2, NPC1L1, NPDC1, NPR1, NRSN2, NT5C, NUAK2, OASL, OGFRL1, OR10H1, OR10H2, OR10H5, PABIR2, PAFAH1B3, PAK4, PAN3, PARP6, PAWR, PBXIP1,
PCGF1, PCGF2, PCSK4, PCSK9, PCYT2, PEDS1, PEDS1-UBE2V1, PERM1, PGGHG, PHKG2, PITX1, PLA2G3, PLBD2, PLEKHH2, PLEKHH3, PLLP, PNCK, PNN, PNPLA2, PORCN, POU2F3, POU6F1, PPP1R12A, PPP1R14B, PPP1R14C,
PPP1R35, PROC, PROSER2, PRXL2C, PSG1, PSG3, PSG4, PSG6, PSG7, PSG8, PSG9, PTBP2, RAB11B, RAB24, RAC2, RAD9A, RAP1GAP, RARRES2, RBCK1, RBM14, RBM14-RBM4, RBM17, RBM4, RBM5, RBM6,
RBP3, REM2, RGL3, RGMB, RHBDF1, RHPN1, RNF215, ROBO1, ROBO3, RPL28, RRBP1, RREB1, RSRC2, RTL8A, RTL8B, RTL8C, RTN4R, RUNX3, S100A5, SARAF, SCD, SCNN1A, SEC61A1, SEMA3B, SEMA4A,
SEMA4B, SERINC2, SERPINE2, SF3B2, SFN, SGSH, SGSM3, SHC2, SHISA4, SIGIRR, SIRT2, SIRT7, SLC17A9, SLC19A2, SLC1A5, SLC25A29, SLC25A45, SLC29A2, SLC2A6, SLC34A2, SLC6A7, SLC75A1, SLC7A5, SMAD7, SMIM1,
SMIM35, SNCG, SPINT1, SPRED1, SPRY4, SPTSSA, SQLE, SREBF1, SREK1IP1, SRSF11, ST3GAL5, STC2, STRIP2, STXBP1, STYK1, SYNGR3, SYVN1, TAPBP, TBL1XR1, TBX3, TBX6, TC2N, TCF7L1, TERT, TEX29,
THBD, TIMM17B, TIMP2, TMEM120B, TMEM175, TMEM178A, TMEM217, TMEM217B, TMEM234, TMEM39A, TMPRSS5, TNFAIP6, TNFRSF14, TNFSF14, TNNI2, TNNT1, TP53INP2, TPBG, TPM2, TPP1, TPPP3, TRAF6, TRAPPC6B, TRIB3, TRIM29,
TRPT1, TVP23B, TVP23C, TVP23C-CDRT4, UBAP2, UBOX5, UBXN11, UCKL1, UNC119, UPP1, URAD, USF1, USP14, VEGFA, VIPR1, VKORC1, VPS28, WSB1, YBX2, YJU2, ZDHHC1, ZFAND2B, ZHX2, ZMYM2, ZMYM6,
ZNF358, ZNF524, ZRSR2, ZRSR2P1, ZSWIM6

Gene list: PMC7553275-ppat.1008851.s008.xlsx-UP Expec Genes overlap-Unique To Duodenum
Study: PMC7553275
